Organism: Mus musculus
Source: miEAA, miRWalk GO mature

microRNAs (3):
- mmu-let-7b-5p
- mmu-miR-149-5p
- mmu-miR-541-5p

microRNA set: GO0000506 glycosylphosphatidylinositol n acetylglucosaminyltransferase gpi gnt complex
